Levallorphan Action Pathway
Rattus norvegicus, SMPDB, Enrichment Map gene sets

Identifier: SMP0000683
Note: members projected from human orthologs

Genes (27):
Adra1a, Atp1a1, Atp1a2, Atp1a3, Atp1a4, Atp1b1, Atp1b2, Atp1b3, Cacna1a, Cacna2d2, Cacnb1, Chrna4, Chrnb2, Drd1, Fxyd2, Grin1, Grin2a, Htr1a, Kcnd2, Oprm1, Pcsk2, Pomc, Scn10a, Scn1b, Slc6a2,
Slc6a3, Slc6a4
